Organism: Gallus gallus
Source: Gene Ontology annotations
Aspect: molecular function
Evidence codes: IBA biological aspect of ancestor; IEA electronic annotation

Genes annotated directly (2):
- PAFAH1B2 (platelet activating factor acetylhydrolase 1b catalytic subunit 2): enables, IBA
- LCAT (lecithin-cholesterol acyltransferase): enables, IEA

GO term: platelet-activating factor acetyltransferase activity
Catalysis of the reaction: 1-radyl-2-acyl-sn-glycero-3-phospholipid + 1-alkyl-2-acetyl-sn-glycero-3-phosphocholine = 1-alkyl-2-lyso-sn-glycero-3-phosphocholine + 1-radyl-2-acetyl-sn-glycero-3-phospholipid.
Identifier: GO:0047179
Synonyms: PAF acetyltransferase activity
Parent terms: is a acetyltransferase activity
